Gene set: Nucleotide Excision Repair R-HSA-5696398
Species: Homo sapiens
Database: Enrichr library Reactome 2022
Set type: genes taking part in a curated pathway
Resource: https://reactome.org/download-data

Genes (108):
ACTL6A, ACTR5, ACTR8, AQR, CCNH, CDK7, CETN2, CHD1L, COPS2, COPS3, COPS4, COPS5, COPS6, COPS7A, COPS8, CUL4A, CUL4B, DDB1, DDB2, ELL, EP300, ERCC1, ERCC2, ERCC3, ERCC4,
ERCC5, ERCC6, ERCC8, GPS1, GTF2H1, GTF2H2, GTF2H3, GTF2H4, GTF2H5, HMGN1, INO80, INO80B, INO80C, INO80D, INO80E, ISY1-RAB43, LRIG1, LRIG3, MCRS1, MNAT1, NFRKB, PARP1, PARP2, PCNA, PIAS1,
PIAS3, POLD1, POLD2, POLD3, POLD4, POLE, POLE2, POLE3, POLE4, POLK, POLR1A, POLR1B, POLR2A, POLR2B, POLR2C, POLR2D, POLR2E, POLR2F, POLR2G, POLR2H, POLR2I, POLR2J, POLR2K, POLR2L, POTEF,
PPIE, PRPF19, RAD23A, RAD23B, RBX1, RFC2, RFC3, RFC4, RFC5, RNF111, RPA3, RPS27A, RUVBL1, SLC19A1, SUMO1, SUMO2, TCEA1, TFPT, UBA52, UBB, UBC, UBE2I, UBE2N, UBE2V2, USP45,
USP7, UVSSA, XAB2, XPA, XPC, XRCC1, YY1, ZNF830
